1-(6-((3-methoxyestra-1,3,5(10)-trien-17-yl)amino)hexyl)-1H-pyrrole-2,5-dione
Homo sapiens, Harmonizome dataset CTD Gene-Chemical Interactions

Link: http://ctdbase.org/detail.go?type=chem&acc=C060229
Set type: chemical
Association: gene-chemical associations by manual literature curation
Measurement: association by literature curation

Genes (47):
- ADRA1A (adrenoceptor alpha 1A)
- ADRA2A (adrenoceptor alpha 2A)
- AGT (angiotensinogen)
- AKT1 (AKT serine/threonine kinase 1)
- APOA1 (apolipoprotein A1)
- CACNA1E (calcium voltage-gated channel subunit alpha1 E)
- CAMK2A (calcium/calmodulin dependent protein kinase II alpha)
- CASP3 (caspase 3)
- CASR (calcium sensing receptor)
- CD40 (CD40 molecule)
- CHRM1 (cholinergic receptor muscarinic 1)
- CSF2 (colony stimulating factor 2)
- DRD3 (dopamine receptor D3)
- EDN1 (endothelin 1)
- EDN3 (endothelin 3)
- EDNRB (endothelin receptor type B)
- EGFR (epidermal growth factor receptor)
- GFAP (glial fibrillary acidic protein)
- GNAS (GNAS complex locus)
- GPBAR1 (G protein-coupled bile acid receptor 1)
- IL1B (interleukin 1 beta)
- IL6 (interleukin 6)
- KNG1 (kininogen 1)
- LEP (leptin)
- MAPK1 (mitogen-activated protein kinase 1)
- MAPK3 (mitogen-activated protein kinase 3)
- MAPK8 (mitogen-activated protein kinase 8)
- MMP1 (matrix metallopeptidase 1)
- NEFL (neurofilament light chain)
- NEFM (neurofilament medium chain)
- NOS1 (nitric oxide synthase 1)
- NTS (neurotensin)
- PLCB1 (phospholipase C beta 1)
- PLCB3 (phospholipase C beta 3)
- PLCD1 (phospholipase C delta 1)
- PLCG1 (phospholipase C gamma 1)
- PPP1R1B (protein phosphatase 1 regulatory inhibitor subunit 1B)
- PRKCA (protein kinase C alpha)
- RHOA (ras homolog family member A)
- SELP (selectin P)
- SRC (SRC proto-oncogene, non-receptor tyrosine kinase)
- TAC1 (tachykinin precursor 1)
- TRPA1 (transient receptor potential cation channel subfamily A member 1)
- TRPC6 (transient receptor potential cation channel subfamily C member 6)
- TRPV1 (transient receptor potential cation channel subfamily V member 1)
- VCAM1 (vascular cell adhesion molecule 1)
- VIM (vimentin)
